Organism: Homo sapiens
Source: ChEA3 tissue library, endocrine glands
Content: genes co-expressed with the factor in samples of this tissue

Co-expressed genes (300):
RP11-74M13.4, AC063976.7, AC110926.4, ZNF669, FLJ42102, MTCO1P25, DBF4, RSPH10B2, RSPH10B, ZNF708, SCAI, SNX29P2, KRTAP9-6, WNT7A, EFCAB3, ETF1P2, MTND6P22, CTD-2245F17.3, AP000936.1, CNDP1, FYB2, RP11-444E17.6, RDH5, FAM186A, POM121L7P,
CABYR, TMEM70, RP11-220D10.1, RPL10AP1, TMEM205, SLC5A10, CEACAM8, TMEM236, ZNF585A, CATSPERH, CES3, TNFRSF9, IMMP1L, ZNF345, ASB11, PMCHL2, HYKK, DBF4B, AC145141.1, PRLHR, LY9, CYP3A4, ADAM29, C9orf85, SLC47A2,
AC023491.2, FTH1P2, ZNF543, HMGN2P7, RP1-278E11.3, SOCS5P4, CTD-2179L22.1, FGF4, NACA4P, RP11-507M3.1, ARL6IP6, SLC7A14, AC068137.13, RP11-577N1.2, CTD-2576F9.1, AP1M1, RP5-972B16.2, RP11-142L4.3, EPM2A, AC138744.2, RPS20P22, RP11-748H22.1, TPTE2P2, AC107983.4, GPR155,
NR1H4, RPL10P1, RP11-644F5.10, NUDCD2, TDRD3, HBZ, FRRS1, MEI1, SLC3A1, TTPAL, NOX4, ARHGAP42P4, ZNF99, TTC28, NIFKP4, DPY19L1P1, PA2G4P2, NANOG, RNASE10, C17orf75, ZNF570, FGF8, RAB26, ZNF791, SNX31,
HAUS3, RPS4XP22, IL5RA, ARHGAP4, SAMTOR, MROH8, GINS3, RNASEH1, MYLK3, RP11-557J10.3, CTC-454I21.3, TFPT, CSMD3, RP11-214O14.1, STK17A, ESCO1, STYX, HES2, TLCD2, PNMA2, NR6A1, FCRL2, PNKD, TMSB15B, AC018738.2,
RPL23P11, RP11-25I15.1, RP13-93L13.2, R3HDM4, NCBP3, ERCC1, ELP6, MEST, SYNJ2BP-COX16, CCL16, ZNF233, TAL1, RPS26P11, OGN, CTSV, TSPAN7, ZNF431, STMP1, B4GALT3, ZBTB8A, MYCBP, MRPS14, FTH1P12, ZNF846, RP11-69H7.2,
GTPBP10, GAPDHP58, GUSBP2, ZNF714, ACKR2, RNFT2, AIRIM, MAST1, ZNF225, HUNK, SETDB2, SHROOM1, UBBP1, MYCBPAP, RUNDC1, DEMA1, MDS2, CEP126, GTF2IP11, NINJ2, ZNF615, ASB9, RP5-827C21.1, LRRC37A5P, FGF5,
AB019441.29, KB-1980E6.2, RPL7AP30, HMGN2P17, TUBGCP4, AMDHD1, OMD, GALK2, OR7D2, TAFA5, MRPL30, ZNF566, HSP90AB7P, C2CD4A, FAM133B, DCLRE1C, ZNF224, AFG2A, ALG14, MTSS2, DELEC1, FMC1, INHBE, STMND1, ZNF470,
COQ5, ZNF596, PIAS4, LRRC57, ABI1, RPL12P38, CENATAC, CDPF1, ZFP42, ADIPOR1, RWDD2B, AC144530.1, TSPAN31, RP5-864K19.6, FCF1, XXBAC-BCX105G6.12, PRR23C, RPL7AP8, MRPL54, KLHL7, GPN2, ST18, LDLRAD3, FBXL18, KCNMB1,
ZKSCAN5, ZC3HC1, RAD51D, ATP5MF, NOG, RIOK3, NFKBID, ZNF234, HRG, CCDC159, GUSBP3, ZNF264, MED9, SS18L1, EGFL8, TBC1D7, AFMID, TYRO3, IHO1, S1PR2, SPINK1, MAGI2, TMEM135, RPL32P3, RRN3P3,
TMEM78, APC, ZSWIM1, OPHN1, RP11-613M10.8, CFAP300, RASSF6, MROH7-TTC4, ZNF121, SURF2, GALNT6, MAGEB10, NCAM1, RHPN2, PDZK1IP1, NDUFA13, GOT1, TTLL5, ZCCHC3, ZBTB3, RP3-449O17.1, MAGEA10, USHBP1, HYCC2, SCRG1,
ALAS2, ZNF688, ECSIT, GAPDHP70, RPS19BP1, RO60, GPLD1, RP11-10O17.1, AC111200.2, EXOSC8, CDKN2D, LRRD1, ACTMAP, DYDC1, BCO2, CTC-260F20.3, C9orf78, SLC12A9, RFX4, ADPRS, DNAJC5B, PPHLN1, SLC30A4, CACNA1A, FCAR

Transcription factor: ZNF100 (zinc finger protein 100)
